# negative regulation of protein localization to centrosome

Organism: Mus musculus
Source: Gene Ontology annotations
Aspect: biological process
Evidence codes: EXP inferred from experiment; IEA electronic annotation; IMP mutant phenotype; ISO sequence orthology

Any process that stops, prevents or reduces the frequency, rate or extent of protein localization to centrosome.

Genes annotated directly (4):
- Nsfl1c (NSFL1 (p97) cofactor (p47)): involved in, ISO
- Gsk3b (glycogen synthase kinase 3 beta): involved in, IMP (occurs in colon epithelial cell; has input Dnai1) PMID:28057765
- Nin (ninein): acts upstream of or within, EXP (occurs in brain; has input Nin) PMID:27565344; EXP (occurs in brain; has input Dctn1) PMID:27565344
- Ubxn2b (UBX domain protein 2B): involved in, IEA; ISO

Identifier: GO:1904780
Synonyms: down regulation of protein localisation to centrosome; down regulation of protein localization to centrosome; down-regulation of protein localisation to centrosome; down-regulation of protein localization to centrosome; downregulation of protein localisation to centrosome; downregulation of protein localization to centrosome
Parent terms: is a negative regulation of protein localization; is a regulation of protein localization to centrosome
Regulates: negatively regulates protein localization to centrosome
